Phenotype: Decreased body fat percentage
Species: Homo sapiens
Database: Human Phenotype Ontology gene annotations
Description: The percentage of fat as a part of total body weight below the norm, usually defined as less than 14% for females and less than 8% for males.
Identifier: HP:0041079
Synonyms: Decreased adipose tissue percentage
Parent terms: is a Growth abnormality

Genes with this phenotype in their diseases (1):
- PCYT1A (phosphate cytidylyltransferase 1A, choline): Congenital Generalized Lipodystrophy Type 5 (OMIM:620680, 2/2)
